Transcription factor: ZNF804A (zinc finger protein 804A)
Species: Homo sapiens
Database: ChEA3 tissue library, cervix
Content: genes co-expressed with the factor in samples of this tissue

Co-expressed genes (300):
TMEM204, NLGN1, ACSS3, LUM, CTSK, BRINP1, CALD1, PCDHGA12, MMP2, KCND2, CTSO, PCDHGB7, CDO1, TMEM200A, LRCH2, PCDHGB4, DOK5, STON1, TMOD1, TCEAL7, COL14A1, HEPH, SPHKAP, TMEM35A, RXFP1,
OLFML3, VAT1L, DCN, RP11-798K23.5, MTCL3, SELENOP, KCNK2, ASTN1, PAMR1, RP11-703I16.3, SNAP91, PALLD, SGIP1, COL24A1, PCDHGA3, GPNMB, CTHRC1, EPS8, CCDC178, KIDINS220, PTN, FAP, TMSB15A, PCDHA6, SFRP1,
TMEM252, PCDHB5, DPP4, TIMP2, PCDHGA11, PCDHB3, CORO2B, CNRIP1, STMN2, PLPP4, SPON2, RSPO1, WNT2, NAP1L3, SERPING1, PTGFR, RBM24, TCEAL2, TMEM132D, HOXD12, PTGES3P1, XG, DIXDC1, ANK2, LRRC17,
FAM162B, GNA14, PDGFD, HOXA13, HOXD13, TENM4, LRRN4CL, PCDHGB2, GOLGA6L5P, AKAP19, TPST1, PROS1, ALDH1A2, MIMS2, GPRASP2, PRRX1, PLXDC2, TBC1D3E, H2BW2, PTGDR, FNDC4, EDA2R, LL0XNC01-240C2.1, NEFM, PCDHA3,
PCDHB7, SPOCK1, EMILIN1, RBMXP4, COL1A2, GNG8, EFEMP2, MAP1A, CCDC102B, RSPO2, LOX, CLIC4, CCL11, COL6A3, PKIG, MFAP4, LOC100421166, ADGRL4, TMEM215, BCL2L10, HSPB2, KANK2, METTL24, SPOCK3, MAGEH1,
C1S, ZNF502, GTF2IP4, MDK, LRRN1, NDN, RP13-565O16.2, HSPB2-C11orf52, FIBIN, RAB9B, CATSPERT, DCAF12L2, TRPA1, ANGPTL2, NR0B1, TMEFF1, MYZAP, RNF144A, DACT1, C14orf132, CPXM1, HYDIN2, MGP, KRTAP1-5, CYBRD1,
PRSS35, PCDHA2, ST8SIA2, PCDHA7, ADCY8, NIPAL2, MITF, CTTNBP2, RND3, KCNT2, MAGED4, SNX9, CHRM2, DNAI3, SLC2A12, CLEC11A, LRFN5, APPL2, GREM1, LIMS4, MAGED4B, CDH13, PURG, PDZRN3, UBL3,
MKX, PCDHGA4, SPATA18, C1QTNF5, PAM, HSD17B14, STRADB, ATP5PBP5, CLDN11, WT1, COL21A1, POMC, ITM2B, USP9YP21, ABCA6, FGF7, CEMIP, LRRC66, ALDH1A1, IL17RD, FAT3, GNG11, GTF2A1L, MXRA8, MOXD1,
AGTR1, C1R, ZC2HC1A, CNTNAP3P1, BEND6, DPYSL3, ZNF454, HSPB6, POSTN, HFM1, NPR2, RET, CASP12, ADAM33, THBS2, FAM131B, ADAMTS7, ANPEP, GAS2, MAP1B, CDH11, GPC6, PCDHGB3, PRR16, BEX4,
ZMAT4, IL33, GSTA4, SERPINF1, NR2F2, GRIA3, SRPX2, AEBP1, TCEAL5, AMOT, CLIP2, THY1, PBXIP1, SYNC, FAM114A1, B3GALNT2P1, ISLR, PKD2, RAB23, SLC40A1, LPAR1, PCDHA8, PCDH18, ARHGAP24, RP5-981L23.2,
MSTN, PCDHGA2, PTGER2, SERINC1, SEMA3C, CYS1, SCARB2, COL6A2, F2R, CLIP3, FRZB, MMP23A, SLC2A10, MAPK10, ARMCX3, PDGFRA, GSC, PRKG2, HPSE2, TMEM150C, PLAAT5, PNMA8B, RP11-578F21.10, CYP39A1, PCDH10,
DDAH2, GPX8, TEK, TRPC3, PDGFC, ZNF521, MFAP5, CSRNP3, EVX2, PWWP3B, CAMK2D, KIAA1755, FMOD, RP11-578O24.2, ETV1, PARVA, MEX3B, RP11-137N23.1, RCAN2, SERP2, HS3ST5, COL6A1, HTR2B, MDFIC, PCDHB4
